Organism: Homo sapiens
Source: Rat Genome Database disease ontology annotations
Evidence codes: IAGP association of genotype and phenotype

Genes annotated directly (1):
- NDUFA11 (NADH:ubiquinone oxidoreductase subunit A11): IAGP from ClinVar; IAGP from OMIM; IAGP from ClinVar PMID:17576681; 2 more

Disease: nuclear type mitochondrial complex I deficiency 14
A nuclear type mitochondrial complex I deficiency that has material basis in homozygous or compound heterozygous mutation in the NDUFA11 gene on chromosome 19p13.3.
Identifier: DOID:0112094
Synonyms: MC1DN14; NDUFA11-RELATED CONDITION
Parent terms: is a autosomal recessive disease; is a nuclear type mitochondrial complex I deficiency
